Organism: Drosophila melanogaster
Source: Gene Ontology annotations
Aspect: biological process
Evidence codes: IBA biological aspect of ancestor

Genes annotated directly (1):
- CG5805 (uncharacterized protein): involved in, IBA

Further genes annotated to more specific terms (1):
- CD98hc (CD98 heavy chain)

GO term: branched-chain amino acid transport
The directed movement of branched-chain amino acids into, out of or within a cell, or between cells, by means of some agent such as a transporter or pore. Branched-chain amino acids are amino acids with a branched carbon skeleton without rings.
Identifier: GO:0015803
Synonyms: branched-chain aliphatic amino acid transport; branched-chain amino-acid anion transport
Parent terms: is a carboxylic acid transport; is a nitrogen compound transport
Child terms with annotated genes: L-leucine transport (1)
